Organism: Drosophila melanogaster
Source: Alliance of Genome Resources curated wild-type expression (part 2 of 2)

Genes expressed here, continued:
- NHP2: (embryonic stage 15, RNA in situ); (embryonic stage 16, RNA in situ); 2 more
- Phb1: (embryonic stage 14, RNA in situ); (embryonic stage 15, RNA in situ); 2 more
- jim: (embryonic stage 16, RNA in situ); (embryonic stage 13, RNA in situ); 2 more
- Lipt1: (embryonic stage 14, RNA in situ); (embryonic stage 13, RNA in situ); 2 more
- CG15717: (embryonic stage 15, RNA in situ); (embryonic stage 16, RNA in situ); 2 more
- CCT8: (embryonic stage 16, RNA in situ); (embryonic stage 14, RNA in situ); 2 more
- Polr1B: (embryonic stage 14, RNA in situ); (embryonic stage 13, RNA in situ); 2 more
- CCT5: (embryonic stage 13, RNA in situ); (embryonic stage 15, RNA in situ); 2 more
- IscU: (embryonic stage 13, RNA in situ); (embryonic stage 16, RNA in situ); 2 more
- Mkp3: (embryonic stage 15, RNA in situ); (embryonic stage 14, RNA in situ); 2 more
- La: (embryonic stage 15, RNA in situ); (embryonic stage 13, RNA in situ); 2 more
- papi: (embryonic stage 15, RNA in situ); (embryonic stage 13, RNA in situ); 2 more
- pths: (embryonic stage 16, RNA in situ); (embryonic stage 14, RNA in situ); 2 more
- ND-13B: (embryonic stage 14, RNA in situ); (embryonic stage 15, RNA in situ); 2 more
- ND-15: (embryonic stage 13, RNA in situ); (embryonic stage 16, RNA in situ); 2 more
- Dyb: (embryonic stage 16, RNA in situ) PMID:15161095
- ND-B14: (embryonic stage 13, RNA in situ); (embryonic stage 16, RNA in situ); 2 more
- retn: (embryonic stage 15, RNA in situ); (embryonic stage 16, RNA in situ); 2 more
- ND-20: (embryonic stage 15, RNA in situ); (embryonic stage 16, RNA in situ); 2 more
- CG11755: (embryonic stage 14, RNA in situ); (embryonic stage 15, RNA in situ); 2 more
- sax (saxophone): (embryonic stage 15, RNA in situ); (embryonic stage 14, RNA in situ); 2 more
- nclb: (embryonic stage 14, RNA in situ); (embryonic stage 16, RNA in situ); 2 more
- mRpL51: (embryonic stage 13, RNA in situ); (embryonic stage 16, RNA in situ); 2 more
- CG9799: (embryonic stage 13, RNA in situ); (embryonic stage 15, RNA in situ); 2 more
- Usp47: (embryonic stage 14, RNA in situ); (embryonic stage 16, RNA in situ); 2 more
- ATPsynD: (embryonic stage 15, RNA in situ); (embryonic stage 16, RNA in situ); 2 more
- SLIRP1: (embryonic stage 14, RNA in situ); (embryonic stage 16, RNA in situ); 2 more
- mEFTs: (embryonic stage 14, RNA in situ); (embryonic stage 13, RNA in situ); 2 more
- CG5800: (embryonic stage 15, RNA in situ); (embryonic stage 13, RNA in situ); 2 more
- Fib: (embryonic stage 15, RNA in situ); (embryonic stage 14, RNA in situ); 2 more
- CG4627: (embryonic stage 16, RNA in situ); (embryonic stage 14, RNA in situ); 2 more
- Noc1 (Nucleolar complex protein 1): (embryonic stage 15, RNA in situ); (embryonic stage 16, RNA in situ); 2 more
- ATPsynF: (embryonic stage 15, RNA in situ); (embryonic stage 16, RNA in situ); 2 more
- Act87E: (embryonic stage 16, RNA in situ); (embryonic stage 14, RNA in situ); 2 more
- emei: (embryonic stage 15, RNA in situ); (embryonic stage 14, RNA in situ); 2 more
- p47: (embryonic stage 16, RNA in situ); (embryonic stage 13, RNA in situ); 2 more
- CG14109: (embryonic stage 13, RNA in situ); (embryonic stage 16, RNA in situ); 2 more
- slmo: (embryonic stage 16, RNA in situ); (embryonic stage 14, RNA in situ); 2 more
- Smox: (embryonic stage 16, RNA in situ); (embryonic stage 13, RNA in situ); 2 more
- SdhA: (embryonic stage 13, RNA in situ); (embryonic stage 15, RNA in situ); 2 more
- NfI: (embryonic stage 14, RNA in situ); (embryonic stage 13, RNA in situ); 2 more
- Mical: (embryonic stage 15, RNA in situ); (embryonic stage 16, RNA in situ); 2 more
- tn: (embryonic stage 16, RNA in situ); (embryonic stage 15, RNA in situ); 2 more
- CG12608: (embryonic stage 13, RNA in situ); (embryonic stage 15, RNA in situ); 2 more
- CG34179 (uncharacterized protein): (embryonic stage 13, RNA in situ); (embryonic stage 15, RNA in situ); 2 more
- Uqcc1: (embryonic stage 14, RNA in situ); (embryonic stage 13, RNA in situ); 2 more
- Lrpprc2 (Leucine-rich pentatricopeptide repeat containing 2): (embryonic stage 13, RNA in situ); (embryonic stage 16, RNA in situ); 2 more
- Sam-S: (embryonic stage 16, RNA in situ); (embryonic stage 13, RNA in situ); 2 more
- CG14270: (embryonic stage 13, RNA in situ); (embryonic stage 15, RNA in situ); 2 more
- Fas1 (Fasciclin 1): (embryonic stage 14, RNA in situ); (embryonic stage 16, RNA in situ); 2 more
- CG42319: (embryonic stage 14, RNA in situ); (embryonic stage 16, RNA in situ); 2 more
- GlyRS: (embryonic stage 13, RNA in situ); (embryonic stage 16, RNA in situ); 2 more
- Mtch: (embryonic stage 13, RNA in situ); (embryonic stage 15, RNA in situ); 2 more
- Ns2: (embryonic stage 16, RNA in situ); (embryonic stage 14, RNA in situ); 2 more
- orion: (embryonic stage 14, RNA in situ); (embryonic stage 13, RNA in situ); 2 more
- Git: (embryonic stage 15, RNA in situ); (embryonic stage 13, RNA in situ); 2 more
- Chchd2: (embryonic stage 15, RNA in situ); (embryonic stage 13, RNA in situ); 2 more
- CG13220: (embryonic stage 13, RNA in situ); (embryonic stage 16, RNA in situ); 2 more
- CG5567: (embryonic stage 14, RNA in situ); (embryonic stage 15, RNA in situ); 2 more
- CG8635: (embryonic stage 15, RNA in situ); (embryonic stage 14, RNA in situ); 2 more
- wal: (embryonic stage 13, RNA in situ); (embryonic stage 16, RNA in situ); 2 more
- SuUR: (embryonic stage 14, RNA in situ); (embryonic stage 13, RNA in situ); 2 more
- coro: (embryonic stage 14, RNA in situ); (embryonic stage 16, RNA in situ); 2 more
- Nt5c: (embryonic stage 15, RNA in situ); (embryonic stage 16, RNA in situ); 2 more
- mRpL37: (embryonic stage 13, RNA in situ); (embryonic stage 15, RNA in situ); 2 more
- Rgk1: (embryonic stage 15, RNA in situ); (embryonic stage 16, RNA in situ); 2 more
- Nap1: (embryonic stage 15, RNA in situ); (embryonic stage 16, RNA in situ); 2 more
- Rbf: (embryonic stage 13, RNA in situ); (embryonic stage 15, RNA in situ); 2 more
- CG1785 (uncharacterized protein): (embryonic stage 14, RNA in situ); (embryonic stage 16, RNA in situ); 2 more
- Nhe2: (embryonic stage 16, RNA in situ); (embryonic stage 14, RNA in situ); 2 more
- tant: (embryonic stage 16, RNA in situ); (embryonic stage 13, RNA in situ); 2 more
- CG6972: (embryonic stage 14, RNA in situ); (embryonic stage 13, RNA in situ); 2 more
- SERCA: (embryonic stage 14, RNA in situ); (embryonic stage 13, RNA in situ); 2 more
- CG9416: (embryonic stage 14, RNA in situ); (embryonic stage 16, RNA in situ); 2 more
- CG11658: (embryonic stage 15, RNA in situ); (embryonic stage 16, RNA in situ); 2 more
- Adgf-A: (embryonic stage 13, RNA in situ); (embryonic stage 14, RNA in situ); 2 more
- CG4945: (embryonic stage 16, RNA in situ); (embryonic stage 14, RNA in situ); 2 more
- kcc: (embryonic stage 15, RNA in situ); (embryonic stage 13, RNA in situ); 2 more
- CG30349: (embryonic stage 13, RNA in situ); (embryonic stage 16, RNA in situ); 2 more
- Msp300: (embryonic stage 15, RNA in situ); (embryonic stage 16, RNA in situ); 2 more
- Aatf: (embryonic stage 15, RNA in situ); (embryonic stage 14, RNA in situ); 2 more
- Myc: (embryonic stage 14, RNA in situ); (embryonic stage 13, RNA in situ); 2 more
- CG6724 (uncharacterized protein): (embryonic stage 13, RNA in situ); (embryonic stage 16, RNA in situ); 2 more
- how: (embryonic stage 16, RNA in situ); (embryonic stage 13, RNA in situ); 2 more
- stumps: (embryonic stage 16, RNA in situ); (embryonic stage 15, RNA in situ); 2 more
- Afg3l2 (AFG3 like matrix AAA peptidase subunit 2): (embryonic stage 14, RNA in situ); (embryonic stage 15, RNA in situ); 2 more
- RpL3: (embryonic stage 14, RNA in situ); (embryonic stage 16, RNA in situ); 2 more
- bt: (embryonic stage 14, RNA in situ); (embryonic stage 16, RNA in situ); 2 more
- Got1: (embryonic stage 14, RNA in situ); (embryonic stage 15, RNA in situ); 2 more
- Ppa: (embryonic stage 14, RNA in situ); (embryonic stage 16, RNA in situ); 2 more
- ko: (embryonic stage 14, RNA in situ); (embryonic stage 13, RNA in situ); 2 more
- Gs1: (embryonic stage 14, RNA in situ); (embryonic stage 13, RNA in situ); 2 more
- Mlc2: (embryonic stage 14, RNA in situ); (embryonic stage 15, RNA in situ); 2 more
- Nsun5: (embryonic stage 15, RNA in situ); (embryonic stage 13, RNA in situ); 2 more
- CG8229: (embryonic stage 14, RNA in situ); (embryonic stage 13, RNA in situ); 2 more
- ND-42: (embryonic stage 13, RNA in situ); (embryonic stage 14, RNA in situ); 2 more
- Pgi: (embryonic stage 13, RNA in situ); (embryonic stage 15, RNA in situ); 2 more
- msk: (embryonic stage 14, RNA in situ); (embryonic stage 16, RNA in situ); 2 more
- Rbp6: (embryonic stage 14, RNA in situ); (embryonic stage 16, RNA in situ); 2 more
- CG8173: (embryonic stage 16, RNA in situ); (embryonic stage 14, RNA in situ); 2 more
- eya: (embryonic stage 15, RNA in situ); (embryonic stage 14, RNA in situ); 2 more
- meso18E: (embryonic stage 14, RNA in situ); (embryonic stage 15, RNA in situ); 2 more
- Mlp60A: (embryonic stage 14, RNA in situ); (embryonic stage 13, RNA in situ); 2 more
- Rpn11 (Regulatory particle non-ATPase 11): (embryonic stage 15, RNA in situ); (embryonic stage 13, RNA in situ); 2 more
- CG34417: (embryonic stage 15, RNA in situ); (embryonic stage 13, RNA in situ); 2 more
- RpLP0-like: (embryonic stage 13, RNA in situ); (embryonic stage 14, RNA in situ); 2 more
- CG8611: (embryonic stage 15, RNA in situ); (embryonic stage 13, RNA in situ); 2 more
- GluRIIA: (embryonic stage 15, RNA in situ); (embryonic stage 14, RNA in situ); 2 more
- CG10462: (embryonic stage 13, RNA in situ); (embryonic stage 14, RNA in situ); 2 more
- CG5504: (embryonic stage 13, RNA in situ); (embryonic stage 14, RNA in situ); 2 more
- Neb-cGP: (embryonic stage 13, RNA in situ); (embryonic stage 15, RNA in situ); 2 more
- Nmd3 (Nonsense-mediated mRNA 3): (embryonic stage 13, RNA in situ); (embryonic stage 15, RNA in situ); 2 more
- CG9008: (embryonic stage 14, RNA in situ); (embryonic stage 15, RNA in situ); 2 more
- CG8531: (embryonic stage 13, RNA in situ); (embryonic stage 15, RNA in situ); 2 more
- mRpL24: (embryonic stage 16, RNA in situ); (embryonic stage 14, RNA in situ); 2 more
- AGBE: (embryonic stage 14, RNA in situ); (embryonic stage 16, RNA in situ); 2 more
- ATPsyngamma: (embryonic stage 14, RNA in situ); (embryonic stage 13, RNA in situ); 2 more
- Hsc70-5: (embryonic stage 13, RNA in situ); (embryonic stage 14, RNA in situ); 2 more
- srl: (embryonic stage 14, RNA in situ); (embryonic stage 13, RNA in situ); 2 more
- CG13126: (embryonic stage 14, RNA in situ); (embryonic stage 16, RNA in situ); 2 more
- jing: (embryonic stage 13, RNA in situ); (embryonic stage 16, RNA in situ); 2 more
- Neurochondrin: (embryonic stage 15, RNA in situ); (embryonic stage 16, RNA in situ); 2 more
- CG5080: (embryonic stage 14, RNA in situ); (embryonic stage 13, RNA in situ); 2 more
- CG9300: (embryonic stage 13, RNA in situ); (embryonic stage 15, RNA in situ); 2 more
- pit: (embryonic stage 16, RNA in situ); (embryonic stage 15, RNA in situ); 2 more
- Prps: (embryonic stage 15, RNA in situ); (embryonic stage 13, RNA in situ); 2 more
- dimm: (larval stage, immunohistochemistry) PMID:18365028; (embryonic stage 17, immunohistochemistry) PMID:18365028
- Past1: (embryonic stage 14, RNA in situ); (embryonic stage 13, RNA in situ); 2 more
- Atxn7: (embryonic stage 16, RNA in situ); (embryonic stage 14, RNA in situ); 2 more
- mRpL46: (embryonic stage 14, RNA in situ); (embryonic stage 16, RNA in situ); 2 more
- ND-19: (embryonic stage 14, RNA in situ); (embryonic stage 15, RNA in situ); 2 more
- PIG-B: (embryonic stage 15, RNA in situ); (embryonic stage 14, RNA in situ); 2 more
- cmb (combover): (embryonic stage 13, RNA in situ); (embryonic stage 14, RNA in situ); 2 more
- blow: (embryonic stage 13, RNA in situ); (embryonic stage 14, RNA in situ); 2 more
- Dld: (embryonic stage 16, RNA in situ); (embryonic stage 15, RNA in situ); 2 more
- gol: (embryonic stage 16, RNA in situ); (embryonic stage 13, RNA in situ); 2 more
- CCT4: (embryonic stage 13, RNA in situ); (embryonic stage 16, RNA in situ); 2 more
- CG6094: (embryonic stage 13, RNA in situ); (embryonic stage 15, RNA in situ); 2 more
- CG12576: (embryonic stage 13, RNA in situ); (embryonic stage 14, RNA in situ); 2 more
- Treh: (embryonic stage 15, RNA in situ); (embryonic stage 16, RNA in situ); 2 more
- CG3719: (embryonic stage 13, RNA in situ); (embryonic stage 15, RNA in situ); 2 more
- Ahcy: (embryonic stage 13, RNA in situ); (embryonic stage 15, RNA in situ); 2 more
- COX5B: (embryonic stage 13, RNA in situ); (embryonic stage 15, RNA in situ); 2 more
- CG9663: (embryonic stage 15, RNA in situ); (embryonic stage 13, RNA in situ); 2 more
- ATPsynC: (embryonic stage 14, RNA in situ); (embryonic stage 13, RNA in situ); 2 more
- betaTub60D: (embryonic stage 13, in situ reporter) PMID:28305845; (embryonic stage 17, in situ reporter) PMID:28305845; 9 more
- CG7215: (embryonic stage 16, RNA in situ); (embryonic stage 13, RNA in situ); 2 more
- CG32409: (embryonic stage 14, RNA in situ); (embryonic stage 13, RNA in situ); 2 more
- Mef2: (embryonic stage 15, RNA in situ); (embryonic stage 16, RNA in situ); 2 more
- loqs: (embryonic stage 15, RNA in situ); (embryonic stage 16, RNA in situ); 2 more
- CG6028: (embryonic stage 15, RNA in situ); (embryonic stage 13, RNA in situ); 2 more
- SmydA-3: (embryonic stage 14, RNA in situ); (embryonic stage 15, RNA in situ); 2 more
- CG12288: (embryonic stage 16, RNA in situ); (embryonic stage 15, RNA in situ); 2 more
- Cyp1: (embryonic stage 15, RNA in situ); (embryonic stage 16, RNA in situ); 2 more
- bic: (embryonic stage 14, RNA in situ); (embryonic stage 15, RNA in situ); 2 more
- Nlg1: (embryonic stage, RNA in situ) PMID:20547130
- bys: (embryonic stage 16, RNA in situ); (embryonic stage 13, RNA in situ); 2 more
- vimar: (embryonic stage 13, in situ reporter) PMID:28305845; (embryonic stage 15, in situ reporter) PMID:28305845; 5 more
- nop5: (embryonic stage 13, RNA in situ); (embryonic stage 16, RNA in situ); 2 more
- Noc2: (embryonic stage 15, RNA in situ); (embryonic stage 14, RNA in situ); 2 more
- alpha-PheRS: (embryonic stage 15, RNA in situ); (embryonic stage 16, RNA in situ); 2 more
- bonsai: (embryonic stage 14, RNA in situ); (embryonic stage 15, RNA in situ); 2 more
- wds: (embryonic stage 13, RNA in situ); (embryonic stage 16, RNA in situ); 2 more
- ND-39: (embryonic stage 13, RNA in situ); (embryonic stage 14, RNA in situ); 2 more
- Ndg (Nidogen): (embryonic stage 14, RNA in situ); (embryonic stage 16, RNA in situ); 2 more
- elB: (embryonic stage 16, RNA in situ); (embryonic stage 15, RNA in situ); 2 more
- Prx5: (embryonic stage 13, RNA in situ); (embryonic stage 14, RNA in situ); 2 more
- Roe1: (embryonic stage 14, RNA in situ); (embryonic stage 15, RNA in situ); 2 more
- CG6983: (embryonic stage 15, RNA in situ); (embryonic stage 14, RNA in situ); 2 more
- CG2003: (embryonic stage 14, RNA in situ); (embryonic stage 16, RNA in situ); 2 more
- p38b: (embryonic stage 13, RNA in situ); (embryonic stage 16, RNA in situ); 2 more
- CG7458: (embryonic stage 16, RNA in situ); (embryonic stage 15, RNA in situ); 2 more
- c12.1: (embryonic stage 15, RNA in situ); (embryonic stage 14, RNA in situ); 2 more
- CG42837: (embryonic stage 16, RNA in situ); (embryonic stage 13, RNA in situ); 2 more
- mRpL39: (embryonic stage 14, RNA in situ); (embryonic stage 16, RNA in situ); 2 more
- UQCR-C2: (embryonic stage 13, RNA in situ); (embryonic stage 14, RNA in situ); 2 more
- ValRS-m: (embryonic stage 16, RNA in situ); (embryonic stage 13, RNA in situ); 2 more
- ras: (embryonic stage 15, RNA in situ); (embryonic stage 16, RNA in situ); 2 more
- l(2)37Bb: (embryonic stage 16, RNA in situ); (embryonic stage 14, RNA in situ); 2 more
- egl: (embryonic stage 16, RNA in situ); (embryonic stage 15, RNA in situ); 2 more
- UQCR-6.4: (embryonic stage 16, RNA in situ); (embryonic stage 14, RNA in situ); 2 more
- CG6766: (embryonic stage 14, RNA in situ); (embryonic stage 15, RNA in situ); 2 more
- eIF5: (embryonic stage 14, RNA in situ); (embryonic stage 13, RNA in situ); 2 more
- Smyd4-2: (embryonic stage 14, RNA in situ); (embryonic stage 15, RNA in situ); 2 more
- CG5961: (embryonic stage 16, RNA in situ); (embryonic stage 14, RNA in situ); 2 more
- Fkbp39: (embryonic stage 15, RNA in situ); (embryonic stage 14, RNA in situ); 2 more
- UQCR-C1: (embryonic stage 16, RNA in situ); (embryonic stage 13, RNA in situ); 2 more
- ATPsynO: (embryonic stage 15, RNA in situ); (embryonic stage 14, RNA in situ); 2 more
- htl: (embryonic stage 13, RNA in situ); (embryonic stage 15, RNA in situ); 2 more
- CG11583: (embryonic stage 13, RNA in situ); (embryonic stage 16, RNA in situ); 2 more
- snRNP-U1-70K: (embryonic stage 13, RNA in situ); (embryonic stage 16, RNA in situ); 2 more
- Cyp18a1: (embryonic stage 16, RNA in situ); (embryonic stage 14, RNA in situ); 2 more
- kri: (embryonic stage 16, RNA in situ); (embryonic stage 14, RNA in situ); 2 more
- CG1542: (embryonic stage 15, RNA in situ); (embryonic stage 13, RNA in situ); 2 more
- Eb1: (embryonic stage 15, RNA in situ); (embryonic stage 14, RNA in situ); 2 more
- CG3420: (embryonic stage 16, RNA in situ); (embryonic stage 14, RNA in situ); 2 more
- Nle: (embryonic stage 14, RNA in situ); (embryonic stage 16, RNA in situ); 2 more
- LUBEL: (embryonic stage 16, RNA in situ); (embryonic stage 14, RNA in situ); 2 more
- sals: (embryonic stage 15, RNA in situ); (embryonic stage 13, RNA in situ); 2 more
- mRpS26: (embryonic stage 13, RNA in situ); (embryonic stage 16, RNA in situ); 2 more
- l(2)34Fd: (embryonic stage 14, RNA in situ); (embryonic stage 16, RNA in situ); 2 more
- Grip: (embryonic stage 16, RNA in situ); (embryonic stage 15, RNA in situ); 2 more
- CG30159: (embryonic stage 14, RNA in situ); (embryonic stage 16, RNA in situ); 2 more
- ND-75: (embryonic stage 15, RNA in situ); (embryonic stage 13, RNA in situ); 2 more
- Mpcp2 (Mitochondrial phosphate carrier protein 2): (embryonic stage 16, RNA in situ); (embryonic stage 15, RNA in situ); 2 more
- CNBP: (embryonic stage 13, RNA in situ); (embryonic stage 15, RNA in situ); 2 more
- CG4679: (embryonic stage 16, RNA in situ); (embryonic stage 13, RNA in situ); 2 more
- Idh3b (Isocitrate dehydrogenase 3b): (embryonic stage 14, RNA in situ); (embryonic stage 16, RNA in situ); 2 more
- Rac2: (embryonic stage 16, RNA in situ); (embryonic stage 13, RNA in situ); 2 more
- CG8728: (embryonic stage 13, RNA in situ); (embryonic stage 14, RNA in situ); 2 more
- eIF2γ: (embryonic stage 13, RNA in situ); (embryonic stage 14, RNA in situ); 2 more
- CG13005: (embryonic stage 13, RNA in situ); (embryonic stage 15, RNA in situ); 2 more
- CG7920: (embryonic stage 13, RNA in situ); (embryonic stage 15, RNA in situ); 2 more
- Ugt37D1: (embryonic stage 14, RNA in situ); (embryonic stage 13, RNA in situ); 2 more
- Chchd3: (embryonic stage 14, RNA in situ); (embryonic stage 16, RNA in situ); 2 more
- dind: (embryonic stage 16, RNA in situ); (embryonic stage 15, RNA in situ); 2 more
- eIF2D: (embryonic stage 16, RNA in situ); (embryonic stage 15, RNA in situ); 2 more
- CG6937: (embryonic stage 15, RNA in situ); (embryonic stage 13, RNA in situ); 2 more
- Tre1: (embryonic stage 15, RNA in situ); (embryonic stage 13, RNA in situ); 2 more
- Cadps: (embryonic stage 13, RNA in situ); (embryonic stage 15, RNA in situ); 2 more
- Mic26-27: (embryonic stage 13, RNA in situ); (embryonic stage 15, RNA in situ); 2 more
- Vrp1: (embryonic stage 14, RNA in situ); (embryonic stage 13, RNA in situ); 2 more
- COX7B: (embryonic stage 14, RNA in situ); (embryonic stage 16, RNA in situ); 2 more
- RFeSP: (embryonic stage 15, RNA in situ); (embryonic stage 16, RNA in situ); 2 more
- r-l: (embryonic stage 13, RNA in situ); (embryonic stage 14, RNA in situ); 2 more
- Rrp45: (embryonic stage 16, RNA in situ); (embryonic stage 14, RNA in situ); 2 more
- Act57B: (embryonic stage 15, RNA in situ); (embryonic stage 14, RNA in situ); 2 more
- CG5033: (embryonic stage 16, RNA in situ); (embryonic stage 15, RNA in situ); 2 more
- CG1674: (embryonic stage 13, RNA in situ); (embryonic stage 15, RNA in situ); 2 more
- spoon: (embryonic stage 15, RNA in situ); (embryonic stage 13, RNA in situ); 2 more
- unc-45: (embryonic stage 15, RNA in situ); (embryonic stage 13, RNA in situ); 2 more
- spz3 (spatzle 3): (embryonic stage 14, RNA in situ); (embryonic stage 16, RNA in situ); 2 more

Structure: dorsal pharyngeal muscle cell
Any muscle cell (FBbt:00005074) that is part of some dorsal pharyngeal muscle (FBbt:00058320).
Identifier: FBbt:00000489
Synonyms: DPM cell; larval CDM cell; larval cibarial dilator muscle cell
Parent terms: is a pharyngeal muscle cell; is a head mesoderm derivative; part of dorsal pharyngeal muscle
